# Kyasanur Forest disease

Organism: Homo sapiens
Source: Enrichr library Rare Diseases AutoRIF ARCHS4 Predictions
Set type: genes associated with a disease
Resource: https://amp.pharm.mssm.edu/geneshot/

Genes (200):
RFX6, GAD2, STXBP1, ENPP5, CD99, ANXA7, ATP6V0E2, SLC7A14, PRDX3, TSPYL1, VWA5B2, PCSK1N, CYP4F24P, PARM1, REEP5, MPC2, SEZ6L, ACVR1C, B4GALNT1, ERLN, MARCHF11, ATP1B2, PMP2, CHST9, RP11-385J1.3,
ELAPOR1, CACNB2, BEX2, SSR4, OCIAD1, RAB3B, BSCL2, TMED4, FAP, QDPR, PAPSS2, SNU13, REEP3, CPNE8, ARL1, SCG2, HIGD1A, CNTN4, ALDH1A1, PHOX2A, PSMB5, FXYD2, TUSC3, PTPRN, PFN2,
KCNMB2, TMEM176B, CYSTM1, CFC1B, SH3GL2, QPCT, MAPK8IP1, IDS, GPM6B, ATRAID, AKAIN1, CLU, TM4SF4, TPD52, SSX2IP, NRSN2, AQP4, FXYD6-FXYD2, SLC7A2, GNG4, GNAS, RNASEK, RGS4, CNTN1, BEX1,
KIF1A, SYT11, CTD-2140B24.4, PLEKHB1, NKX2-2, CFC1, NRBP1, MAGED1, GAPDH, DTNA, GPRC5B, LRP11, CEP126, PHYHIPL, CYP51A1, INS, SCOC, SCD5, DYNLT3, AARS1, CALM1, SARS1, SLC38A4, CBX6, ASNS,
SLC1A3, CHGB, SNRPN, KCNK16, HAX1, ZDHHC2, PEMT, FXYD6, PCSK2, PJA2, SCG3, GCG, DCTN2, SGCE, CADPS, PARK7, G6PC2, WSB2, UNC13A, YWHAE, RP11-460G11.2, SCGB2A1, COX6A1, ERO1B, CD63,
PRELID3B, ETV1, RIN2, ENPP2, HEPACAM2, EDN3, TTR, SCG5, MIA2, ATP6V1D, PNMA2, NEUROD1, GABARAPL2, PALS2, MOB1B, ENO2, COA3, LOXL4, TMEM208, SYT7, RASGRF1, DNAJC12, SERPINI1, ABCC8, ARHGAP1,
CRYBA2, PTPRN2, SSR1, SLC7A8, ATP6AP2, ST8SIA3, PHKG1, TSPAN3, ARFGEF3, SYNGR4, RIMBP2, HMGCLL1, SUSD4, TPI1, ATP5F1B, SEC22B, TMEM14A, TMEM61, SOWAHA, PCSK1, GPR119, PDK4, GLS, TMBIM6, PAM,
PREPL, GPX3, DBI, SCGN, TMEM59, STX1A, HEPN1, RHBDD2, TMEM9, BBS2, SLC22A17, SEC11C, ELL2, SAR1B, NAA20, SLC30A8, SPCS1, KCNJ10, SKP1, UCN3, SMIM22, TSPAN7, PHPT1, GCNT4, NRCAM
